negative regulation of appetite
Canis lupus familiaris, Gene Ontology annotations

Any process that reduces appetite.

Identifier: GO:0032099
Synonyms: down regulation of appetite; down-regulation of appetite; downregulation of appetite
Parent terms: is a negative regulation of response to food; is a regulation of appetite
Child terms with annotated genes: negative regulation of appetite by leptin-mediated signaling pathway (4)
Aspect: biological process
Evidence codes: IBA biological aspect of ancestor; IEA electronic annotation; ISS sequence or structural similarity

Genes annotated directly (4):
- CARTPT (CART prepropeptide): involved in, IEA; IBA
- GDF15 (growth differentiation factor 15): involved in, IBA; IEA
- LEP (leptin): involved in, IEA; ISS
- PPARA (peroxisome proliferator activated receptor alpha): involved in, ISS

Genes annotated directly: involved in, IEA (4):
- MC4R (melanocortin 4 receptor)
- NENF (neudesin neurotrophic factor)
- ADCY3 (adenylate cyclase 3)
- GPR45 (G protein-coupled receptor 45)

Further genes annotated to more specific terms (3):
- BBS2 (Bardet-Biedl syndrome 2)
- BBS4 (Bardet-Biedl syndrome 4)
- MKKS (MKKS centrosomal shuttling protein)
